Prostaglandin H2
Homo sapiens, Harmonizome dataset HMDB Metabolites of Enzymes

A prostaglandins H that has formula C20H32O5. (Chemical Entities of Biological Interest Ontology, CHEBI_15554)

Link: http://www.hmdb.ca/metabolites/HMDB01381
Set type: metabolite
Association: protein-metabolite associations by manual literature curation
Measurement: association by literature curation

Genes (9):
HPGDS, PTGDS, PTGES, PTGES2, PTGES3, PTGIS, PTGS1, PTGS2, TBXAS1
